# DRD1/3 -> Potassium Uptake

Organism: Homo sapiens
Source: Enrichr library Elsevier Pathway Collection
Set type: genes taking part in a curated pathway
Resource: http://www.transgene.ru/disease-pathways/

Genes (10):
- ABCC8 (ATP binding cassette subfamily C member 8)
- ABCC9 (ATP binding cassette subfamily C member 9)
- DRD1 (dopamine receptor D1)
- DRD3 (dopamine receptor D3)
- GNAS (GNAS complex locus)
- GRK4 (G protein-coupled receptor kinase 4)
- KCNJ11 (potassium inwardly rectifying channel subfamily J member 11)
- KCNJ3 (potassium inwardly rectifying channel subfamily J member 3)
- KCNJ6 (potassium inwardly rectifying channel subfamily J member 6)
- KCNJ9 (potassium inwardly rectifying channel subfamily J member 9)
